HOXB7 (homeobox B7)
Homo sapiens, ChEA3 tissue library, cervix

Content: genes co-expressed with the factor in samples of this tissue

Co-expressed genes (300):
DEXI, HSD11B2, AK1, SLC12A5, TEN1, ZNF593, LMAN1L, TGFBR3L, CPLX3, PRPF31, RITA1, POLDIP2, LIAT1, TEX14BP, RPL13AP25, TINCR, RAB3A, RAB1B, NDUFV2P1, CFAP410, SLC25A1P5, OVCA2, NOL12, HOXD3, ST7,
BCL7C, ARL6IP4, ZNF710, OR8T1P, SMCO4, ZNRF2P2, MRPL36, FAM187A, MT1DP, ADAM21, KCNE2, ZNF57, ENPP7P7, C16orf46, ANTXRL, HOXA6, FAM181A, CTD-2575K13.6, SULT1A2, ILK, NAA60, YPEL3, THAP3, CYP4F12, RP1-302G2.5,
RP11-193F5.4, TMEM139, CDH12, RBAK-RBAKDN, KIAA0040, KCTD1, CTD-2574D22.6, CFAP20, ZP3RP, SVIL2P, C1QTNF9B, RP11-322E11.6, RIOX1, GFER, CRADD, CDIPTOSP, NUDT14, NSFL1C, NRG2, KCTD14, RP4-777O23.3, KCTD16, CDK3, MYL6B, TUBA8,
AP003419.11, PAX9, CHRM1, SPNS1, NBDY, RBFA, FAM86B2, CD177, RP11-343C2.9, SLC39A12, C1QTNF3-AMACR, SPDYE12, CSPG4P13, RBFOX1, RP11-23J9.6, ESRRAP2, TMEM191A, RP11-551L14.8, RP3-370M22.8, SMPDL3B, RP5-877J2.1, TMEM61, GAL3ST2, KRTAP5-2, RP11-795F19.5,
LMNTD2, CBR3, TEKT4, XXBAC-BPG181B23.6, NRN1L, LRRC37A6P, AC243587.1, HMGN2P5, SMIM10L2B, GPS2, SNUPN, ZNF550, KCNK4, AC129778.2, PPP1R9B, RP3-465N24.5, FADD, SORD2P, PTCHD3P1, FOXD3, AGAP12P, ZNF205, CCM2L, GRAMD2B, PPP2R2D,
RPL13, AC093724.2, VN1R34P, AP000347.4, CCL21, SERGEF, TSSK2, CD101, OR10G2, RP13-644M16.4, ANG, POTEB3, CELF6, ADIRF, ORAI3, RP11-179A10.3, RP13-33H18.1, ANKRD20A18P, RAB40AL, DCP1A, INPP5A, RP11-434D12.1, CH17-478G19.2, RPTN, RP11-123K3.4,
AC007237.2, MAZ, LA16C-306E5.2, RP11-464D20.2, AC027682.1, LBX2, NUPR2, ISL1, LCE3A, KRT8P47, CC2D2B, AP002884.2, RP11-143N13.4, LA16C-60H5.7, RP11-74M13.6, KCNN3, RP11-132M7.2, TRBV11-3, SCGB2A2, RFPL1, ANKFN1, BTNL10P, C14orf180, PCED1B, MRPS31P4,
RP11-368M16.7, FAM86FP, CYP4F35P, VPS11, RP11-17M15.2, RP11-986G18.3, RP11-104G3.2, MYCL, RP11-81A22.5, IFITM4P, BRD3OS, TSTD3P, OR51C1, CALCB, RP11-456N14.6, CH17-385C13.2, OR5AH1P, DRC11L, DUXAP8, RP11-294C11.3, RP11-453E17.3, PLP1, TMEM191B, RP3-461F17.3, SIGLEC22P,
RP11-506K19.1, AC025263.3, LILRP2, AC213203.1, AC018804.6, CFAP99, RP11-343C2.7, AC087499.9, IGKV1-35, MUC3A, RPS21P4, FAM166AP4, IGHE, RP11-351O2.2, VN1R40P, GPR146, OR2A9P, TRAJ54, CTD-2207L17.1, RP11-96C23.11, RP11-294C11.9, NBEAP3, NT5C1B, RP4-614O4.11, HMGB3P20,
FAM86KP, RPL23AP51, DUS2, TSSK1B, CIDEC, CBR1, ARSLP1, ITLN2, RP11-307N16.6, ZBTB46, FAM90A2P, FOXS1, AC007228.8, MYBPC1, FAM90A1, THBS4, HSD3BP4, RASA4DP, FSTL5, MDP1, RP11-1036E20.7, FAM25A, CTC-459F4.6, NKX6-2, GLYATL1P1,
ATE1OSP, CYP4F24P, ALX3, RP11-844P9.2, UBE2Q2P16, AC144568.4, MYG1, OR4N3P, PPP1R2, RP11-402G3.5, TBC1D14, REP15, MTTP, RP11-402G3.3, KRTDAP, RP11-141C7.2, FTCDNL1, C14orf93, DEFA5, MIPEPP3, RP4-809F18.1, PDE4DIPP4, R3HDM2P1, ACR, RP11-241I20.5,
OR7E140P, MYADM, KCNC2, CEACAM20, ACMSD, RP11-403P17.5, PGBD4P3, ANKRD20A9P, PLAC9, SIGLEC6, SAA2-SAA4, CCDC179, LRCOL1, NPY2R, CTD-2666L21.1, EEF1DP2, KRTAP7-1, SNX18P26, AC012501.3, CR392000.1, PARP4P3, RP11-1223D19.2, LCE3D, SMURF2P1, CYP4F25P
